Organism: Homo sapiens
Source: Harmonizome dataset CCLE Cell Line Gene Mutation Profiles
Set type: cell line
Association: gene-cell line associations by mutation of gene in cell line
Measurement: gene mutation by hybrid capture sequencing

Genes (211):
PRDM16, ZNF521, ZFYVE9, NEK3, MECOM, NUAK2, MARK1, ALDH7A1, RECQL4, CHD8, EPHA7, MKRN3, GLI3, SRSF3, FANCA, TIE1, UBE2O, ADAM28, TENM1, FBXW7, CSMD3, MKNK1, BCR, BTRC, ALPK2,
NUAK1, MAP3K4, TMPO, CHD1, BIRC6, TMEM123, CUBN, MYH11, CASP7, CDH11, PIK3R1, JUND, CSNK1A1L, SACS, TRPM8, HOXD11, CACNA1F, PSEN2, AAK1, PHOX2B, ADAMTSL3, CHIC2, CDK11B, PRKG2, F8,
FGFR3, FAS, KNL1, GLG1, TP73, GUCY2C, TLR4, SMARCA4, GRIA3, N4BP2, NPM1, TNN, TRPS1, ERCC5, LRRK2, EML4, ADAM12, LRRC7, EHBP1, MAPK15, LIFR, RBPJ, PDGFRA, YAP1, IKZF3,
GRIN2A, EPHA5, SEPTIN9, ADAMTS20, DLL1, VEGFC, OR2L13, ACVR2B, TLK1, ITPR1, KDR, MLH1, GRK7, GAB1, TG, HOXD10, LTBR, RGS22, LRP2, PIK3C3, MUTYH, MAP2K1, ADAM32, MAML3, NUP153,
ADAM29, GLI2, KRAS, PAX3, FN1, RPS6KL1, ADAMTS19, IKZF1, BMPR1A, TXK, UBR5, PBX1, ADGRG4, ADAM17, HCK, FBN1, FANCF, MLLT3, NPAP1, AFF3, MYLK3, PDE4DIP, GRIN2B, EIF4G1, TGS1,
SGK3, CTDSPL, CCNA1, TTN, EDN1, CAMK1, TP53, PHIP, COL14A1, SRPK3, TET2, PREX2, MAP3K21, EIF4E, MAP3K1, TTBK1, MAST4, LRP1B, CDC7, NCAM1, FANCI, SLC6A8, UNC13C, HASPIN, GAS7,
OBSCN, UBE3B, EPHA8, LETM2, AMHR2, DST, CEP43, BRIP1, PIK3C2G, FOXP1, SMC2, PSIP1, PTPN11, LAMA1, JAK2, LATS1, PRKDC, PEAK1, ECM1, TNNI3K, MAP3K3, FANCM, ABCC3, RPS6KA2, EPHA6,
NR1H2, IRAK1, ACKR3, TSHR, TGFBR1, PCDH15, NEK1, ERBB3, EGF, MAP3K14, ILK, ETV1, ROBO1, RASGRF1, PEX5L, RUNX1T1, SCYL2, ROR1, RPS6KB1, NFIA, NPR1, HDAC8, STAT5A, STRADA, KSR2,
MRE11, CIC, PRKCI, KIT, DACH1, TRIM33, RALB, UNC79, CAMKK2, NUDT10, ATP10A

Gene list: NCIH1573
disease: adenocarcinoma (lung primary) (Cell Line Ontology, CLO_0008002)
